# GRK6

Organism: Homo sapiens
Source: Harmonizome dataset Kinase Library Serine Threonine Kinome Atlas
Set type: kinase
Association: substrate-kinase associations from high-thorughput phosphoproteomics data
Measurement: protein phosphorylation by PSPA

G protein-coupled receptor kinase 6. This gene encodes a member of the guanine nucleotide-binding protein (G protein)-coupled receptor kinase subfamily of the Ser/Thr protein kinase family. The protein phosphorylates the activated forms of G protein-coupled receptors thus initiating their deactivation. Several transcript variants encoding different isoforms have been described for this gene. [provided by RefSeq, Jul 2008] (NCBI Entrez Gene Database, 2870)

Genes (100):
STK4, NPM1, NPM3, NEK1, USP20, RBBP6, MIER3, RPL22L1, GOLGA4, DNAJC2, NUCLEOLIN, RBPJ, SLU7, RNF168, RBM5, MFAP1, HEXIM2, HP1BP3, NOL8, EPC2, EPC1, SART1, PDZD8, PACS1, ZRANB2,
MIER1, TRIP12, SFPQ, LTV1, MCM3, PAF1, AATF, BAZ1A, TBC1D30, BZW1, BZW2, THOC5, EAPP, RNF113A, GNAI3, NPHP1, SMARCA4, RERE, CCDC97, GSE1, ARID4A, ARID4B, SF3A3, ZNF24, CTDSPL2,
KDM1A, MYBBP1A, PRDM4, ZC3H18, APC, C14orf93, DYNC1LI2, CDCA7L, CCDC8, DEK, LIG1, DCLK1, PAXBP1, UTP14A, TGS1, NOTCH2, EMD, RSF1, ZEB1, WAPL, PDAP1, TYSND1, ALMS1, RIC8B, NAP1L4,
MRTO4, ATG4B, EIF1AD, CHD8, CAMSAP2, RRP12, U2SURP, UBE2O, BRCA1, PCGF6, NES, ATG4C, ABCA2, RBM33, SHOX, ZC3H8, DDX10, PIK3R1, FLNB, HNRNPH1, GPRASP2, NOLC1, POLR1A, MAP3K4, TJP2
